CEBPZ
Homo sapiens, Harmonizome dataset Pathway Commons Protein-Protein Interactions

CCAAT/enhancer binding protein (C/EBP), zeta.  (NCBI Entrez Gene Database, 10153)

Link: http://www.ncbi.nlm.nih.gov/gene/10153
Set type: interacting protein
Association: protein-protein associations from low-throughput or high-throughput protein-protein interaction data
Measurement: association by data aggregation

Genes (260):
DNAJB2, AGPAT5, UTP4, SYNE2, EFTUD2, PPP6R1, SUGT1, HNRNPU, HSPA5, L3MBTL3, MYBBP1A, ALB, DNAJB11, POLR2B, PPAN, WDR74, ADNP, STAT6, LBR, HSD17B12, SLC2A1, GCN1, DICER1, ZBTB7B, XRCC6,
NAT10, MYCBP2, PCBD1, ATAD2, YBX3, LMNA, ATAD3A, CCT3, UBA52, KAT2A, RB1, MYO6, ZNF148, PRPF6, CTNNB1, NUP98, SMN2, GSK3B, KRT9, MLF2, YBX2, MDN1, ETV5, DNTTIP2, KRT14,
NOP2, AIFM1, DDX27, TNXB, CALU, EEF1A1, HSPA9, ATG2B, SIRT7, UBC, SMPD4, GPD2, RNF2, EED, LAG3, STAG1, MYO1C, POLR2A, UTP6, ENOX2, PCLO, RBM34, PRKRA, TRIM23, NFYB,
STT3A, ZMYM2, WDR33, PRKDC, TARBP2, SFMBT1, SMC4, HUWE1, KRT1, OBI1, HMOX2, HADHA, ACADS, RELA, UBR5, NUMA1, E2F3, CTNNA1, POLG, NDUFA10, NUP153, DDX20, ALPI, PMM1, TMEM33,
ZBED4, PAXBP1, RAB13, SHOC2, TFRC, SP1, HHIP, RHOT2, UTP14A, PPP6R3, SMARCA1, ACIN1, CAD, BAZ1B, HELLS, ATP2A2, DDB1, MSH2, INTS3, IMMT, AHCTF1, TP53, RRP12, CLASP1, MAX,
SLC25A42, TECR, NOLC1, SLC25A4, H3C2, RBM14, LZTR1, RPS3, XRCC5, PARP1, IGF2BP3, SMC3, SLC25A3, GEMIN2, DDX21, IMPA1, MCCC2, EBNA1BP2, TRIM28, AKAP8L, RPS6KA6, NCAPG, ATP1A1, AKAP8, GEMIN4,
PHIP, SUN2, DOCK8, LAMTOR3, IKZF1, ITGB1, RUNX1, RHOT1, NUP205, MATR3, NUP85, ZNF326, TRRAP, ZFR, HLTF, TTC27, INTS6, ZNF300, AGPS, SF3A1, SLC25A6, NPLOC4, ERLIN2, PES1, MYC,
WRNIP1, CCDC9, NDUFS1, SON, INTS5, RBM28, CLPB, GTPBP2, MSH6, TTF2, DNAJA1, CBFB, RIF1, RBM12B-AS1, SRRM2, RBM22, GCFC2, LRPPRC, DNAJB6, XAB2, TFIP11, TP73, HDAC11, SLC25A10, SUMO2,
UTP18, TCF7L2, RCN1, H1-10, THRAP3, DHX33, SLC25A5, TCERG1, NUP93, HEATR1, PGAP1, DNAJA3, CPT1A, RFC1, RCOR2, GPAM, DNAJA2, AFG3L2, DKC1, PDCD11, DDX41, SNW1, UBE3A, NOTCH3, SLC27A4,
PNN, NUP133, BCLAF1, NOC2L, MAIP1, WDR36, ZC3H11A, YLPM1, NUCLEOLIN, CCT4, DHX9, SCD, RPS27L, KDM1A, SLC16A3, HSPA6, SEC61A1, SMC1A, PML, MYO1B, TAF1, SF3B2, ATP2A3, RBSN, RCN2,
ADGRF5, RXRG, IK, BAG2, BDH1, HJURP, NOP56, DHCR7, SEC16A, WRN
